Disease: congenital nonspherocytic hemolytic anemia 6
Species: Drosophila melanogaster
Database: Alliance of Genome Resources disease annotations
Description: A congenital nonspherocytic hemolytic anemia a mild form of glutathione synthetase deficiency characterized by hemolytic anemia and deficiency in GSH that is limited to the red blood cells, with nucleated cells able to maintain normal or near normal expression levels that has material basis in homozygous or compound heterozygous mutation in GSS on chromosome 20q11.22.
Identifier: DOID:0112252
Synonyms: CNSHA6; glutathione synthetase deficiency of erythrocytes; glutathione synthetase deficiency without 5-oxoprolinuria; GSSDE; hemolytic anemia due to glutathione synthetase deficiency; hemolytic anemia due to glutathione synthetase deficiency of erythrocytes
Parent terms: is a autosomal recessive disease; is a glutathione synthetase deficiency; is a congenital nonspherocytic hemolytic anemia
Evidence codes: IEA electronic annotation

Associated genes (2):
- Gss1 (Glutathione synthetase 1): implicated via orthology, IEA based on GSS (Hsa)
- Gss2 (Glutathione synthetase 2): implicated via orthology, IEA based on GSS (Hsa)
